Organism: Caenorhabditis elegans
Source: WormEnrichr library PPI Hubs BioGRID 2018
Set type: interaction partners of the named gene

Genes (29):
- adh-1 (Alcohol dehydrogenase 1)
- atn-1 (Alpha-actinin, sarcomeric)
- eor-1 (C2H2-type domain-containing protein;Zinc finger protein)
- eps-8 (SAM domain-containing protein;SH3 domain-containing protein)
- exo-1 (Exonuclease 1)
- F10G8.8 (PH domain-containing protein)
- F41H10.4 (GRIP domain-containing protein)
- F54D5.5 (uncharacterized protein)
- fbxl-5 (F-box domain-containing protein)
- gei-4 (BZIP domain-containing protein)
- golg-2 (Golgin subfamily A conserved domain-containing protein)
- haao-1 (3-hydroxyanthranilate 3,4-dioxygenase)
- iars-1 (Isoleucine--tRNA ligase, cytoplasmic)
- ifa-1 (Intermediate filament protein A;Intermediate filament protein ifa-1)
- ifa-4 (Intermediate filament protein ifa-4)
- ifb-2 (Intermediate filament protein ifb-2)
- lam-2 (Laminin-like protein lam-2)
- lin-40 (DIOX_N domain-containing protein;ELM2 domain-containing protein)
- mig-5 (Segment polarity protein dishevelled homolog mig-5)
- mua-6 (Intermediate filament protein ifa-2)
- pals-17 (Protein containing ALS2cr12 (ALS2CR12) signature)
- pgrn-1 (Granulins domain-containing protein)
- T21B6.3 (Apple domain-containing protein)
- tac-1 (Transforming acid coiled-coil-containing protein 1)
- unc-15 (Paramyosin)
- vab-23 (C4H2-type domain-containing protein)
- vet-1 (Very Early Transcript)
- Y69H2.3 (Follistatin-like domain-containing protein;TIL domain-containing protein)
- ZK1127.4 (Protein BCCIP homolog)

Gene set: lin-36
